# 5'-3' RNA helicase activity

Organism: Schizosaccharomyces pombe
Source: Gene Ontology annotations
Aspect: molecular function
Evidence codes: IDA direct assay; IEA electronic annotation

Unwinding of an RNA helix in the 5' to 3' direction, driven by ATP hydrolysis.

Genes annotated directly (2):
- upf1 (ATP-dependent RNA helicase Upf1): enables, IEA
- sen1 (helicase Sen1): enables, IDA PMID:10545196; IEA

Identifier: GO:0032574
Synonyms: 5' to 3' RNA helicase activity; ATP-dependent 5' to 3' RNA helicase activity; ATP-dependent 5'-3' RNA helicase activity
Parent terms: is a RNA helicase activity
